microtubule anchoring
Rattus norvegicus, Gene Ontology annotations

Any process in which a microtubule is maintained in a specific location in a cell.

Identifier: GO:0034453
Parent terms: is a microtubule cytoskeleton organization
Child terms with annotated genes: microtubule anchoring at microtubule organizing center (13)
Aspect: biological process
Evidence codes: IEA electronic annotation; ISO sequence orthology; ISS sequence or structural similarity

Genes annotated directly (3):
- Clasp1 (cytoplasmic linker associated protein 1): involved in, ISO
- Clasp2 (cytoplasmic linker associated protein 2): involved in, ISS; ISO
- Gcc2 (GRIP and coiled-coil domain containing 2): involved in, ISS; ISO

Genes annotated directly: involved in, IEA (4):
- Ccdc187 (coiled-coil domain containing 187)
- Cep20 (centrosomal protein 20)
- Cep350 (centrosomal protein 350)
- Cep43 (centrosomal protein 43)

Genes annotated directly: involved in, IEA; ISO (5):
- Pcm1 (pericentriolar material 1)
- Pex14 (peroxisomal biogenesis factor 14)
- Camsap3 (calmodulin regulated spectrin-associated protein family, member 3)
- Dag1 (dystroglycan 1)
- Bccip (BRCA2 and CDKN1A interacting protein)

Further genes annotated to more specific terms (12):
Ccdc68, Map1s, Hook3, Ccdc120, Nin, Cep19, Bbs4, Bicd2, Ninl, Bicd1, Kif3a, Dctn1
